# E2F1 (E2F transcription factor 1) (part 3 of 8)

Organism: Homo sapiens
Source: UniBind robust binding sites
Method: ChIP-seq peaks with a well-placed motif match, within 1000 bases of a transcription start site; from most of the collection's experiments

Genes with a site, most supported first, continued:
WDR87, GMFG, SAMD4B, AC011445.2, PLD3, C19orf47, NUMBL, RAB4B, ENSG00000171570, EXOSC5, BCKDHA, DMAC2, GSK3A, ENSG00000279539, CIC, ENSG00000213904, ZNF576, IRGQ, SRRM5, ZNF428, TOMM40, ENSG00000267282, CLASRP, OPA3, DMWD,
MYPOP, AP2S1, TMEM160, LOC124904731, CCDC9, AC008532.1, ODAD1, GRWD1, CYTH2, LOC105372430, BCAT2, BAX, GYS1, RUVBL2, C19orf73, RPL13A, TBC1D17, ETFB, ZNF701, ZNF28, ZNF468, ZNF321P, ZNF816, ZNF816-ZNF321P, ZNF845,
ZNF761, TPM3P9, HSPBP1, ZNF211, ZNF497, ENSG00000252211, ENSG00000268230, ENSG00000269054, MZF1, RPS7, LOC124907726, RSAD2, CMPK2, E2F6, RDH14, HS1BP3, PFN4, ITSN2, SLC35F6, TMEM214, KHK, SLC5A6, ATRAID, NRBP1, BABAM2,
RBKS, PPP1CB, LOC100505774, DPY30, ENSG00000288937, BIRC6, EIF2AK2, PRKD3, HNRNPLL, THUMPD2, CRIPT, PIGF, PPP1R21, ENSG00000272663, EML6, CCDC88A, SANBR, CCT4, TMEM17, EHBP1, SLC1A4, PPP3R1, AC017083.1, APLF, FBXO48,
AAK1, C2orf42, MOB1A, WDR54, ENSG00000159239, C2orf81, TTC31, CCDC142, SUCLG1, ENSG00000289076, TMEM150A, KRCC1, RPIA, MRPS5, KANSL3, CNNM4, CNNM3, ENSG00000289135, COX5B, LIPT1, ENSG00000273155, CCDC138, MTLN, ANAPC1, TMEM87B,
AC093675.1, ZC3H6, TTL, DDX18, EPB41L5, TMEM185B, ERCC3, AC068282.1, SAP130, VMA22, IMP4, SPOPL, ENSG00000228043, GPD2, TANC1, WDSUB1, MARCHF7, AC009961.1, TANK, ENSG00000224467, PSMD14, PSMD14-DT, IFIH1, ENSG00000213160, METAP1D,
PDK1, ENSG00000225205, ATP5MC3, CHROMR, PLEKHA3, SESTD1, ITGAV, WDR75, ENSG00000288866, OSGEPL1, OSGEPL1-AS1, GLS, RAPH1, AC021016.3, MFF, MFF-DT, TRIP12, FBXO36, ENSG00000279964, HDAC4, CAPN10, CAPN10-DT, HDLBP, SEPTIN2, ATG4B,
THAP4, SOX12, SDCBP2, SDCBP2-AS1, ENSG00000226644, ENSG00000286022, AL121899.4, PCED1A, VPS16, ADISSP, CENPB, SNAP25, SNAP25-AS1, KAT14, PET117, RBBP9, SEC23B, CFAP61, CRNKL1, NAPB, PYGB, HM13, POFUT1, PLAGL2, AHCY,
ITCH, ENSG00000289720, NCOA6, GDF5, CEP250, AL035420.1, CTNNBL1, SNHG11, RALGAPB, TOP1, IFT52, Z98752.4, OSER1, OSER1-DT, YWHAB, AL008725.1, PABPC1L, RAE1, GNAS, LSM14B, ENSG00000289236, PPDPF, GMEB2, MHENCR, SLC2A4RG,
UCKL1, TCEA2, BTG3, MRPL39, ATP5PF, GABPA, TIAM1, TIAM1-AS1, CFAP298, CFAP298-TCP10L, SLC5A3, MRPS6, ENSG00000272657, HLCS, VPS26C, AP001412.1, GET1, GET1-SH3BGR, SH3BGR, WDR4, PDXK, TRAPPC10, UBE2G2, ENSG00000236519, SLC19A1,
MCM3AP, YBEY, HDHD5, HDHD5-AS1, PEX26, AC016027.1, ENSG00000288683, USP18, HIRA, MRPL40, LZTR1, AC002470.1, UBE2L3, PPIL2, YPEL1, MAPK1, CABIN1, PITPNB, TTC28-AS1, ENSG00000277460, XBP1, Z93930.2, GAS2L1, AP1B1, ENSG00000290778,
SF3A1, CCDC157, DUSP18, SMTN, ENSG00000285404, YWHAH-AS1, FBXO7, AL022313.2, TXN2, EIF3D, GGA1, EIF3L, TOMM22, ENSG00000228274, SUN2, SLC25A17, ST13, XPNPEP3, POLR3H, PMM1, TCF20, POLDIP3, ARFGAP3, MCAT, TTLL12,
SAMM50, SIRAL2, PIM3, SYCE3, CHKB, CHKB-DT, CRBN, SETMAR, EDEM1, AC026202.2, RPUSD3, CRELD1, TATDN2, ENSG00000289763, TSEN2, RAF1, ENSG00000290072, XPC, LSM3, CAPN7, COL6A4P1, RPL15, OSBPL10, ZNF860, GPD1L,
CLASP2, LRRFIP2, ENSG00000290046, XYLB, ACVR2B, LARS2, LIMD1, SMARCC1, DHX30, PRKAR2A, PRKAR2A-AS1, P4HTM, LOC124909376, QARS1, DAG1, APEH, HYAL2, TUSC2, MANF, ENSG00000288988, TEX264, LOC124906237, PARP3, RRP9, UQCC5,
NEK4, STIMATE, STIMATE-MUSTN1, ARF4, ENSG00000272146, DENND6A, DENND6A-DT, PDHB, FHIT, LRIG1, SUCLG2, SUCLG2-DT, EOGT, ENSG00000244513, FOXP1, SHQ1, PPP4R2, TFG, CEP97, IFT57, PLCXD2, PHLDB2, AC117509.1, ABHD10, USF3,
ATP6V1A, GRAMD1C, QTRT2, CCDC191, ZBTB20, ENSG00000288896, ARHGAP31-AS1, GSK3B-DT, PARP9, DTX3L, HEG1, SEC61A1, RUVBL1, H1-10, PIK3R4, MSL2, TFDP2, GK5, ATR, PLS1, U2SURP, U2SURP-AS1, PFN2, ERICH6, ERICH6-AS1,
SIAH2, ENSG00000289005, LINC00886, IQCJ-SCHIP1, MYNN, ZNF639, GNB4, MAGEF1, LOC107986163, TMEM41A, TMEM41A-DT, SENP2, ATP13A3, ENSG00000233058, ACAP2, UBXN7, ENSG00000232065, PAK2, SENP5, ENSG00000289446, DLG1, DLG1-AS1, DRC9, LMLN, PCGF3-AS1,
CTBP1, CTBP1-DT, FAM53A, RNF4, FAM193A, HTT, HTT-AS, STX18, STX18-AS1, TADA2B, CFAP184, GRPEL1, WDR1, ENSG00000289865, WDR19, ENSG00000249207, APBB2, SLC30A9, GUF1, NIPAL1, SNORA26, RASL11B, NMU, EXOC1-AS1, UBA6,
UBA6-DT, RCHY1, THAP6, SCARB2, FAM47E, ENSG00000289379, BMP2K, BMP2K-DT, ENSG00000272677, THAP9, THAP9-AS1, AFF1, C4orf36, KLHL8, HERC3, TSPAN5, ENSG00000260641, PPP3CA, PPP3CA-DT, ENSG00000248161, PPA2, GSTCD, INTS12, PAPSS1, LEF1-AS1,
MCUB, ENSG00000288913, UGT8, MFSD8, ABHD18, ELF2, ENSG00000288785, AC112236.2, SMAD1, PRMT9, NR3C2, PLRG1, FNIP2, RAPGEF2, TMEM192, KLHL2, CBR4, ENSG00000251445, IRF2, IRF2-DT, AC099343.4, CYP4V2, FLJ38576, SDHA, CCDC127,
ENSG00000260774, ENSG00000286001, ENSG00000248925, PDCD6, PDCD6-AHRR, ENSG00000188002, SDHAP3, MTRR, FASTKD3, AMACR, ENSG00000289791, RIMOC1, PAIP1, MRPS30, MRPS30-DT, PELO-AS1, CCNO, CCNO-DT, SETD9, PLK2, ENSG00000288936, DIMT1, ENSG00000269961, SLC30A5, CERT1,
POLK, POC5, TBCA, JMY, FAM151B, FAM151B-DT, AC026726.1, RPS23, ARRDC3-AS1, NR2F1-AS1, MIR2277, RFESD, TRIM36, DTWD2, CSNK1G3, ENSG00000288766, PHAX, IRF1, HSPA4, ENSG00000279691, AC113410.4, VDAC1, AC008608.2, SAR1B, SEC24A,
CAMLG, SMAD5, ENSG00000275646, ETF1, ENSG00000289155, HSPA9, ANKHD1-EIF4EBP3, EIF4EBP3, SLC26A2, TNIP1, ENSG00000289970, ATOX1, SAP30L, SAP30L-AS1, LARP1, LSM11, WWC1, PANK3, NEURL1B, NOP16, HIGD2A, CLTB, UIMC1, B4GALT7, RMND5B,
CLK4, ZNF354A, HNRNPH1, MRNIP, MRNIP-DT, LINC01962, ENSG00000250222, DUSP22, ENSG00000287265, WRNIP1, ENSG00000272277, AL138831.2, ENSG00000288904, RPP40, RIOK1, CAGE1, SLC35B3, ENSG00000285219, PAK1IP1, C6orf52, TMEM170B, ENSG00000145979, ENSG00000289257, DTNBP1, LNC-LBCS,
H2BC11, H4C11, SNORD48, SNHG32, SKIC2, NELFE, FKBPL, AL645941.3, MIR219A1, RING1, ENSG00000288751, KIFC1, SMIM29, SMIM29-AS1, NUDT3, FANCE, KCTD20, PXT1, CDKN1A, DINOL, PPIL1, C6orf89, RNF8, CMTR1, USP49,
TAF8, VEGFA, AL136131.3, LRRC1-DT, DST, RAB23, LMBRD1, SMAP1, OGFRL1, SLC17A5, HMGN3, MAP3K7, NDUFAF4, PNISR, ENSG00000228506, ATG5, SEC63, OSTM1, SNX3, ENSG00000286562, CD164, AL359711.2, SMPD2, PPIL6, WASF1,
CDC40, GTF3C6, SLC16A10, TRAF3IP2-AS1, FYN-DT, NT5DC1, LOC124901385, DCBLD1, CEP85L, TRMT11, EPB41L2, BCLAF1, ENSG00000237499, HEBP2, ENSG00000215878, AIG1, UTRN, GINM1, LATS1, LOC645967, NUP43, ULBP2, RMND1, SCAF8, TMEM242,
ENSG00000271040, ZDHHC14, AL117344.2, EZR, IGF2R, TBP, DNAAF5, PRKAR1B, INTS1, MAD1L1, AC072054.1, EIF2AK1, FAM220A, SMIM10L3, INTS15, COXFA4, AC007029.1, SNX13, ENSG00000279048, POLR1F, SP4, ENSG00000290069, KLHL7, ENSG00000230658, LOC105375216,
ENSG00000196295, GARS1, RP9, SEPTIN7, SEPTIN7-DT, VPS41, C7orf25, PSMA2, MRPL32, ENSG00000256646, NUDCD3, DDX56, TMED4, AC004938.2, SNHG15, FASTKD4, HUS1, VOPP1, ZNF680, CRCP, ENSG00000290090, TPST1, KCTD7, ENSG00000284461, RABGEF1,
AC027644.3, POM121, AC211476.2, BCL7B, TBL2, GTF2I, HIP1, RHBDD2, YWHAG, ADAM22, CDK14, ANKIB1, KRIT1, ENSG00000285953, ENSG00000289027, CASD1, ASNS, TRRAP, ZNF394, COPS6, LAMTOR4, ENSG00000288976, ENSG00000290830, ORC5, CBLL1,
CBLL1-AS1, DNAJB9, THAP5, IMMP2L, DOCK4, ZNF277, TMEM168, SMIM30, ENSG00000289630, MET, CAPZA2, ZNF800, AHCYL2, SMKR1, SLC35B4, MTPN, IFT56, MKRN1, NDUFB2, NDUFB2-AS1, ENSG00000286171, AC073140.2, ZNF398, ATP6V0E2, ATP6V0E2-AS1,
SLC4A2, INSIG1, INSIG1-DT, RBM33, RBM33-DT, AC009403.2, RNF32-DT, LMBR1, UBE3C, MCPH1, MCPH1-DT, ERI1, ENSG00000253695, PINX1, LONRF1, ASAH1, ATP6V1B2, NUDT18, PPP3CC, CCAR2, RHOBTB2, KCTD9, EXTL3-AS1, GSR, WRN,
PURG, MAK16, BAG4, LSM1, LETM2, ADAM9, TM2D2, GPAT4, ENSG00000253133, SLC20A2, SMIM19, HOOK3, CSPP1, COPS5, RDH10, RPL7, STAU2, ZC2HC1A, ENSG00000286675, TPD52, ZFAND1, SNX16, LINC02235, E2F5, ENSG00000260493,
NBN, TRIQK, RBM12B, RBM12B-DT, RBM12B-AS1, TP53INP1, MTERF3, PTDSS1, RRM2B, ENSG00000246263, OXR1, ENSG00000253582, AC016405.2, TRIB1, ENSG00000253438, LRATD2, NDRG1, TRAPPC9, DENND3, DENND3-AS1, TSNARE1, AC134682.1, AC108002.1, GLI4, PLEC,
KIFC2, ZNF7, RFX3, ENSG00000232104, ENSG00000288963, AK3, AL353151.2, JAK2, CD274, RIC1, INCR1, ERMP1, KDM4C, SNAPC3, DENND4C, ACER2, AL391834.3, MLLT3, FOCAD, FOCAD-AS1, CDKN2A, CDKN2B-AS1, DNAJA1, CHMP5, BAG1,
UBE2R2, LOC730098, AL162231.2, ENSG00000261215, VCP, TMEM8B, HINT2, AL512604.3, EBLN3P, ZCCHC7, LOC105376034, GRHPR, FRG1HP, ZFAND5, ENSG00000288865, RFK, PSAT1, IDNK, UBQLN1, UBQLN1-AS1, AGTPBP1, TUT7, SPIN1, BICD2, PTPDC1,
AOPEP, AL157936.1, ERCC6L2-AS1, ERCC6L2, SLC71A3P, TRMO, AL499604.1, TGFBR1, AL359710.1, ZNF189, MRPL50, TMEM38B, ELP1, ABITRAM, TXN, FBXW2, B3GALT9, RAB14, RBM18, MRRF, PDCL, GOLGA1, TOR2A, EEIG1, PTGES2-DT,
CIZ1, SPTAN1, LOC101929270, SET, PKN3, TBC1D13, ENSG00000204055, C9orf78, USP20, ABL1, ENSG00000289000, UCK1, SETX, RALGDS, CACFD1, BRD3, WDR5, ENSG00000273249, MRPS2, PIERCE1, UBAC1, TMEM250, SNAPC4, RABL6, PHPT1,
TRAF2, MIR4479, SAPCD2, MIR3621, LRRC26, TPRN, EXD3, NOXA1, ZMYND19, PNPLA4, ENSG00000285679, MBTPS2, PRDX4, PDK3, USP9X, KDM6A, NDUFB11, RBM10, UBA1, CDK16, ZNF41, ENSG00000196741, ARAF, ENSG00000289890, FTSJ1,
ENSG00000288053, HUWE1, LOC105373244, RPS4X, UPRT, TRMT2B, ZMAT1, FAM199X, MORC4, DNAAF6, NUP62CL, ALG13, WDR44, C1GALT1C1, XIAP, AIFM1, AL139234.1, ZNF280C, MBNL3, HPRT1, MMGT1, RBMX, CD99L2, ZNF185, MECP2,
DNASE1L1, TAFAZZIN, CMC4, BRCC3, MTCP1, SDF4, B3GALT6, INTS11, CPTP, AURKAIP1, CDK11A, ENSG00000227775, TMEM52, LRRC47, NPHP4, RPL22, PER3, PARK7, CLSTN1, KIF1B, DFFA, DISP3, FBXO42, SZRD1, MRTO4,
EMC1, TMCO4, DDOST, ENSG00000289014, MAN1C1, PDIK1L, ATP5IF1, ENSG00000290123, MED18, ENSG00000229388, GMEB1, AL354919.2, NHSL3, RNF19B, TRIM62, ZMYM6, ENSG00000271741, ZMYM4, AGO1, MRPS15, ZC3H12A, LITATS1, MTF1, RRAGC, RRAGC-DT,
AKIRIN1, MYCL, ZMPSTE24, ENSG00000259943, ZFP69B, ZFP69B-DT, EXO5, ENSG00000238287, SCMH1, SCMH1-DT, AC093151.8, ZMYND12, PPCS, PPIH, ENSG00000288955, EBNA1BP2, CFAP57, LOC107984948, SNORD46, HECTD3, PRDX1, TMEM69, FAAH, DMBX1, TUT4,
ZYG11B, CZIB, CZIB-DT, OMA1, AL035411.3, LOC101926907, ENSG00000290013, DOCK7, DOCK7-DT, AK4, LEPROT, ZRANB2, ZRANB2-DT, NEGR1, AL513166.1, SAMD13, ENSG00000289881, DDAH1, CCN1, LRRC8C, LRRC8C-DT, ENSG00000271949, LRRC8D, ENSG00000272931, TGFBR3,
RPAP2, GLMN, GFI1, DNTTIP2, ARHGAP29, TLCD4, AGL, SLC30A7, SLC25A24, AL359258.2, ENSG00000280186, PRPF38B, WDR47, GNAI3, ENSG00000290117, LAMTOR5, LAMTOR5-AS1, MAGI3, HIPK1, HIPK1-AS1, VANGL1, ATP1A1-AS1, TRIM45, MAN1A2, SEC22B,
RNVU1-15, LIX1L, NBPF11, FALEC, ENSA, LOC112268239, ILF2, JTB, JTB-DT, MSTO1, GPATCH4, ARHGEF11, DUSP23, TSTD1, ENSG00000270149, SDHC, DUSP12, NOS1AP, ALDH9A1, ENSG00000215838, ENSG00000224358, GORAB, GORAB-AS1, RASAL2, RASAL2-AS1,
RALGPS2, GLUL, RGS16, SMG7, RNF2, ODR4, ASPM, PPFIA4, BTG2, BTG2-DT, MDM4, ELK4, SLC45A3, PLXNA2, ANGEL2, MIA3, SEPTIN7P13, ENSG00000291068, SDE2, ENSG00000289341, COQ8A, H2AC25, H2BC26, DISC1, ARID4B,
GGPS1, FH, TFB2M, CNST, ZNF669, ENSG00000286747, ENSG00000290683, ZNF496, ZNF496-DT, ENSG00000289728, ZMYND11, KIN, ATP5F1C, NSUN6, MIR1915, COMMD3, COMMD3-BMI1, ARHGAP21, ACBD5, MPP7, ENSG00000282996, WAC, LOC124906892, ARHGAP12, Y_RNA,
CUL2, FZD8, CSGALNACT2, CSGALNACT2-DT, ZNF487, ZNF32, MAPK8, IPMK, TFAM, ANK3, ENSG00000254271, SIRT1, HERC4, PBLD, STOX1, HK1, DNAJB12, ANXA7, BMS1P4-AGAP5, GLUD1P3, BMS1P4, ENSG00000290737, ZSWIM8, NDST2, ENSG00000272916,
VCL, VDAC2, WAPL, WAPL-DT, BMPR1A, AC067750.1, SHLD2, GLUD1, PTEN, PANK1, PANK1-AS1, SLC35G1, TBC1D12, ALDH18A1, ZDHHC16, EXOSC1, HPS1, HPS1-AS1, ENSG00000289758, GOT1, GOT1-DT, ENTPD7, AL133353.1, ARMH3, NFKB2,
GSTO1, ADD3, ADD3-AS1, TCF7L2, GRK5, INPP5F, PLEKHA1, LHPP, STK32C, MIR6743, SIGIRR, RASSF7, LMNTD2, PHRF1, IRF7, GATD1, GATD1-DT, AP006621.1, CD151, POLR2L, TSPAN4, KCNQ1OT1, RHOG, APBB1, TAF10,
SBF2, EIF4G2, LOC101928053, SPTY2D1, EIF3M, PRRG4, TRIM44, RAG1, TRAF6, ENSG00000280331, CRY2, NR1H3, ACP2, ENSG00000255139, TKFC, DDB1, SNORA57, CSKMT, ENSG00000255432, C11orf98, TEX54, BAD, PRDX5, TRMT112, SNX15,
TM7SF2, DPF2, NEAT1, ENSG00000289883, FIBP, FOSL1, YIF1A, AP001107.3, MRPL11, RBM4, KDM2A, CHKA, ENSG00000255236, KMT5B, LTO1, RNF121, XNDC1N, XNDC1N-ZNF705EP-ALG1L9P, CLPB, ARHGEF17, MRPL48, TSKU, TSKU-AS1, ACER3, AQP11,
RSF1, AAMDC, NDUFC2, NDUFC2-KCTD14, PCF11, ENSG00000245552, SESN3, MTMR2, YAP1, YAP1-DT, BIRC2, ENSG00000288833, ZC3H12C, RDX, PPP2R1B, PTS, CEP164, AP000892.1, AP001267.2, AP004609.3, ARHGEF12, SORL1, SORL1-AS1, ZNF202, ENSG00000290080,
ESAM-AS1, EI24, CDON, ADAMTS15, SNX19, ERC1, AC004803.1, ENSG00000256030, AKAP3, NDUFA9, ENSG00000255639, CHD4, ENSG00000285238, AC125494.3, TPI1, NECAP1, ENSG00000279865, FAM86FP, AC092745.5, RIMKLB, LRP6, MGST1, AEBP2, AC022509.3, MED21,
STK38L, BMAL2, AMN1, AMN1-AS1, KIF21A, TWF1, ENSG00000273015, ARID2, HDAC7, DNAJC22, SMAGP, TNS2-AS1, SPRYD3, COPZ1, DNAJC14, TMEM198B, PYM1, COQ10A, DDIT3, LOC128125814, DCTN2, CTDSP2, LRIG3, LRIG3-DT, SLC16A7,
XPOT, SLC35E3, FRS2, PHLDA1, ENSG00000257839, ZDHHC17, SOCS2, SOCS2-AS1, METAP2, ACTR6, ARL1, TXNRD1, ALDH1L2, WASHC4, C12orf75, POLR3B, CRY1, AC078929.1, SART3, ISCU, GLTP, AC007834.1, IFT81, ANAPC7, PHETA1,
LINC02356, MAPKAPK5, MAPKAPK5-AS1, ENSG00000292259, SPRING1, RNFT2, FBXW8, TAOK3, RPLP0, PXN-AS1, UNC119B, KDM2B, AC127002.2, AC138466.1, LINC02361, GOLGA3, CHFR, ENSG00000236617, ZNF26, MPHOSPH8, PSPC1, SACS, GTF3A, MTIF3, ENSG00000289827,
POMP, ENSG00000289569, SUPT20H, MRPS31, SLC25A15, WBP4, DGKH, LRCH1, RCBTB1, VPS36, PCDH9, KLF5, FBXL3, MYCBP2-AS1, NDFIP2, NDFIP2-AS1, ENSG00000289878, DNAJC3, DNAJC3-DT, STK24, UBAC2, UBAC2-AS1, ENSG00000203441, CLYBL, ERCC5,
NAXD, NAXD-AS1, ATP11A, ENSG00000274922, RASA3, NDRG2, ARHGEF40, METTL3, DAD1, LRP10, PRMT5, PRMT5-DT, PSMB5, CHMP4A, ENSG00000254692, DHRS1, NOP9, DTD2, ENSG00000203546, RNU6-8, SPTSSA, BRMS1L, AL162311.3, SLC25A21, SLC25A21-AS1,
DORIP1, ENSG00000258633, FANCM, RPL36AL, MGAT2, ACTR10, PPM1A, SIX1, PPP2R5E, ENSG00000261242, VTI1B, MAP3K9, PNMA1, PTGR2, ENSG00000258653, MLH3, SPTLC2, ENSG00000284959, AL136040.2, EFCAB11, ENSG00000259053, LINC02321, ATXN3, LYSET, MOAP1,
ENSG00000259066, DDX24, IFI27L1, SCARNA13, WDR20, RCOR1, ATP5MJ, ZBTB42, NIPA1, NSMCE3, AVEN, EMC7, PGBD4, SPRED1, GPR176, GPR176-DT, INAFM2, DISP2, ENSG00000289148, ITPKA, CDAN1, TUBGCP4, ZSCAN29, EIF3J, EIF3J-DT,
SPG11, BLOC1S6, ENSG00000260170, LYSMD2, TMOD3, MYO5C, DPP8, DIS3L, DIS3L-AS1, MAP2K5, MAP2K5-DT, RPLP1, LRRC49, THAP10, SCAMP2, FAM219B, SCAMP5, UBE2Q2, TSPAN3, HMG20A, TBC1D2B, SH2D7, HYKK, RPS17, ENSG00000278013,
ENSG00000284803, AP3B2, GDPGP1, CIB1, ENSG00000284626, ENSG00000288872, MCTP2, IGF1R, RPUSD1, CHTF18, MRPS34, EME2, HAGH, FAHD1, NDUFB10, GFER, TRAF7, SNORD60, SNHG19, ENSG00000281010, ECI1, ENSG00000260565, KCTD5, ENSG00000279901, LOC124903629,
LINC00921, ENSG00000290183, TIGD7, ZNF75A, SLX4, CREBBP, CORO7-PAM16, CORO7, HMOX2, NMRAL1, ENSG00000285952, RSL1D1, ENSG00000263307, GSPT1, CPPED1, PDXDC1, NTAN1, RPS15A, ARL6IP1, ENSG00000260342, ABCA15P, ENSG00000283421, ENSG00000291073, ENSG00000258186, CDR2,
CDR2-DT, RABEP2, SEZ6L2, ASPHD1, TMEM219, YPEL3, YPEL3-DT, SETD1A, AC135048.3, NETO2, N4BP1, ENSG00000289119, TSNAXIP1, RANBP10, PSKH1, SLC7A6, VPS4A, NIP7, COG8, DHX38, TXNL4B, ZFP1, BCAR1, DYNLRB2, ENSG00000259867,
COTL1, KIAA0513, ENSG00000289551, FBXO31, MAP1LC3B, RNF166, CTU2, SPATA2L, SPIRE2, VPS53, MYO1C, PRPF8, AC130343.2, MIR212, MIR132, CCDC92B, PLD2, CAMTA2, AC004771.3, TXNDC17, KIAA0753, LOC122526780, PHF23, AC113189.1, SHBG,
MIR4521, ENSG00000271002, ZNF18, ENSG00000289910, ZNF287, MPRIP, AC104024.4, FLCN, ENSG00000264187, LLGL1, ULK2, AC015726.2, TNFAIP1, ERAL1, ENSG00000264538, CRLF3, COPRS, SUZ12, MYO1D, NLE1, RDM1, LOC105371749, TADA2A, SOCS7, RDM1P5,
MED1, STARD3, MSL1, RARA, P3H4, STAT3, MLX, TUBG2, PLEKHH3, C1QL1, SP2, ENSG00000264920, TTLL6, UBE2Z, ENSG00000248278, SLC35B1, AC015795.1, LRRC59, NME1-NME2, NME1, NME2, TOM1L1, MKS1, LPO, LOC105371841,
PSMC5, FTSJ3, TEX2, SMURF2, RGS9, HELZ, ENSG00000266473, SLC39A11, CDC42EP4, CDR2L, LLGL2, GALK1, TRIM65, AC087289.2, SRP68, FOXJ1, RNF157-AS1, SEPTIN9, GAA, RNF213, SLC38A10, BAHCC1, AC139149.1, FAAP100, PYCR1,
CCDC57, CYBC1, MYL12B, MYL12-AS1, RALBP1, LAMA3, TTC39C, TTC39C-AS1, B4GALT6, AC017100.1, RMP24, ENSG00000278986, ELP2, SLC39A6, ENSG00000288917, MOCOS, COSMOC, PIK3C3, POLI, ENSG00000277324, RELCH, PIGN, BCL2, PTGR3, ZNF236,
ZNF236-DT, ATP9B, CTDP1, CTDP1-DT, AC068473.5, ADNP2, FSTL3, ARID3A, CNN2, MBD3, REXO1, KLF16, CACTIN, MAP2K2, ENSG00000289543, ENSG00000284490, MLLT1, FBXL12, KRI1, DNM2, MIR638, SMARCA4, TMEM205, CCDC159, TNPO2,
CALR, TRMT1, MISP3, MIR1199, HACL2, WIZ, USE1, ARRDC2, MAST3, MPV17L2, RAB3A, REX1BD, CRTC1, UPF1, COPE, DDX49, ENSG00000213999, PBX4, ATP13A1, ZNF730, AC074135.1, PLEKHF1, LSR, ENSG00000279504, AC092295.1,
ZNF260, ZNF850, ZNF850-DT, ZNF345, ENSG00000291239, PAF1, MED29, ENSG00000288919, EID2B, AC011500.3, SERTAD3, TMEM91, ERF, ENSG00000268643, ZNF227, SIX5, IRF2BP1, NAPA, SPHK2, DHDH, RRAS, MED25, KCNC3, NR1H2, ZNF841,
ZNF836, ENSG00000267827, AC010320.1, ZNF888, ENSG00000269646, ZNF525, MYADM, ENSG00000228323, DNAAF3, LOC124904795, NAT14, ZNF865, ZNF549, ZNF530, ZNF551, ENSG00000269026, ERVK3-1, ZNF584, ENSG00000232098, SLC27A5, ZBTB45, ASAP2, IAH1, HPCAL1, PDIA6,
ROCK2, DDX1, LINC01376, MIR4757, SDC1, SF3B6, PRKD3-DT, RMDN2, MAP4K3, MAP4K3-DT, OTX1, AFTPH, ENSG00000260101, SERTAD2, LOC105369167, GMCL1, TIA1, SPR, RAB11FIP5, AC010913.1, PRADC1, KCMF1, KDM3A, ZNF514, ZNF2,
ENSG00000289685, ARID5A, TMEM131, VWA3B, RNF149, MIR5696, TGFBRAP1, SEPTIN10, SOWAHC, ZC3H8, SLC35F5, CCDC93, ENSG00000279227, DBI, C2orf76, CFAP221, PTPN4, RNU4ATAC, ENSG00000265451, MAP3K2, MAP3K2-DT, PTPN18, EPC2, LYPD6, FMNL2,
GALNT3, AC009495.3, CERS6, PHOSPHO2, CFAP210, SSB, ITPRID2, ENSG00000260742, GULP1, HIBCH, MOB4, SPATS2L, KCTD18, ALS2, IDH1, IDH1-AS1, PIKFYVE, MAP2, KANSL1L, AC006994.2, ARPC2, TMBIM1, ANKZF1, ATG9A, GMPPA,
AC053503.5, STK11IP, AP1S3, CAB39, ENSG00000235013, PSMD1, COPS7B, EIF4E2, TIGD1, MIR5001, ARL4C, HES6, IFT54, ASB1, GPC1, ENSG00000233806, AL034548.1, TRIB3, TBC1D20, FKBP1A, ENSG00000274322, MIR6869, NSFL1C, ZNF343, SLC4A11,
AL109976.1, MAVS, PRNP, AL133396.2, GPCPD1, TMX4, ENSG00000229766, JAG1, BTBD3, DSTN, ENSG00000289875, BCL2L1, NOL4L, XPOTP1, MMP24OS, CPNE1, RBM12, RPN2, ACTR5, MAFB, PLCG1, PLCG1-AS1, TOMM34, DNTTIP1, WFDC3,
CTSA, NEURL2, SLC35H1, LOC124904917, PEDS1-UBE2V1, PEDS1, PARD6B, MIMS2, RTF2, PRELID3B, RPS21, RPS21-DT, USP25, SYNJ1, PAXBP1-AS1, PAXBP1, EPCIP-AS1, IFNAR2, IFNAR2-IL10RB, IFNAR1, ENSG00000289238, SON, CRYZL1, RCAN1, SETD4,
ENSG00000236677, LCA5L, PRDM15, HSF2BP, RRP1B, PFKL, SUMO3, PRMT2, BCL2L13, ATP6V1E1, COMT, TANGO2, MED15, GNAZ, RAB36, SGSM1, ZNRF3, THOC5, NIPSNAP1, ZMAT5, UQCR10, AC004882.3, TBC1D10A, PATZ1, EIF4ENIF1,
AL096701.4, MPST, TST, ENSG00000100101, NOL12, MAFF, CBX6, RPS19BP1, ADSL, ENSG00000284431, NDUFA6, NDUFA6-DT, Z93241.1, RNU12, PACSIN2, ATXN10, TRMU, BHLHE40, ARL8B, AC026202.3, LMCD1, ENSG00000227110, SETD5, THUMPD3-AS1, MTMR14,
CAMK1, JAGN1, VGLL4, MKRN2, NUP210, HDAC11, HDAC11-AS1, TOP2B, MIR4442, NGLY1, OXSM, AZI2, ZCWPW2, ENSG00000283563, GLB1, TMPPE, PDCD6IP, PDCD6IP-DT, ACAA1, CSRNP1, RPSA, RPL14, ULK4, NKTR, ZNF445,
NBEAL2, SCAP, TREX1, ENSG00000228350, RHOA, TCTA, ENSG00000290318, BSN, BSN-DT, MON1A, MAPKAPK3, RAD54L2, SEMA3G, PRKCD, CHDH, IL17RB, CCDC66, PTPRG, SCAANT1, MITF, NIT2, ALCAM, ENSG00000242759, DUBR, CD47,
TMEM39A, RABL3, GTF2E1, STXBP5L, AC072026.2, SEMA5B, MYLK, ITGB5, LINC02614, ZXDC, PLXNA1, ABTB1, EEFSEC, ISY1, ISY1-RAB43, ENSG00000288996, TMCC1, TMCC1-DT, CDV3, PCCB, FAIM, PIK3CB, PXYLP1, XRN1, GYG1,
RNF13, SELENOT, MED12L, NMD3, PDCD10, GOLIM4, ENSG00000240429, YEATS2, DVL3, ALG3, EEF1AKMT4, EEF1AKMT4-ECE2, PSMD2, EIF4G1, VPS8, IGF2BP2, ETV5, LPP, LPP-AS2, IL1RAP, TMEM44, ENSG00000229334, XXYLT1, FYTTD1, ZNF141,
AC079140.6, TNIP2, SH3BP2, ADD1, LRPAP1, FAM86EP, ENSG00000253917, BLOC1S4, KIAA0232, TBC1D14, BOD1L1, MIR5091, FBXL5, QDPR, SEPSECS, ENSG00000281501, SMIM20, STIM2, STIM2-AS1, ARAP2, ARAP2-AS1, FAM114A1, MIR574, SLAIN2, FRYL,
DCUN1D4, AC104066.4, SCFD2, TMEM165, SRD5A3-AS1, AASDH, ENSG00000269921, POLR2B, NOA1, YTHDC1, PAQR3, ENSG00000249307, SCD5, HELQ, MRPS18C, CDS1, NUDT9, PKD2, ENSG00000289034, STPG2, CASP6, PLA2G12A, GAR1, GAR1-DT, ENSG00000291201,
METTL14, METTL14-DT, BBS7, BBS7-DT, CLGN, ARHGAP10, FHIP1A, FHIP1A-DT, ENSG00000287642, SH3RF1, SNX25, CFAP97, UFSP2, CFAP96, LPCAT1, OTULINL, FBXL7, ZFR, RAI14, TTC23L, TTC23L-AS1, ENSG00000289540, PTGER4, HMGCS1, ARL15,
ENSG00000288957, SREK1IP1, CWC27, BDP1, LHFPL2, ARSB, HOMER1, MTX3, ZFYVE16, RASA1, CAST, SRP19, REEP5, ATG12, AP3S1, GRAMD2B, SLC22A5, MIR3936HG, RAD50, SEPTIN8, SKP1, JADE2, C5orf24, TXNDC15, SPATA24,
APBB3, SLC35A4, MIR6831, DELE1, RNF14, ARHGAP26, PCYOX1L, ENSG00000253618, ANXA6, AC008641.1, THG1L, PTTG1, FBXW11, ENSG00000288799, STK10, ATP6V0E1, CREBRF, NSD1, DDX41, SQSTM1, EXOC2, ENSG00000271727, GMDS, GMDS-DT, PSMG4,
CDYL, SSR1, BMP6, TXNDC5, TFAP2A, GFOD1, H3C2, ABT1, LINC00240, H2BC13, H2AC13, H2BC14, H2AC14, TRIM26, GNL1, MDC1, HCG27, AL662844.4, DDX39B, DDX39B-AS1, SNORD84, PRRC2A, ENSG00000289375, APOM, BAG6,
LSM2, NEU1, C2, EHMT2, PSMB8-AS1, PSMB8, PSMB9, RGL2, ENSG00000289100, ITPR3, PPARD, RPL10A, BRPF3, ENSG00000246982, BTBD9, PEX39, KLHDC3, MEA1, TJAP1, MRPS18A, TMEM63B, MRPL14, SUPT3H, CYP39A1, SLC25A27,
PAQR8, TRAM2, TRAM2-AS1, LOC730101, TMEM14A, SDHAF4, B3GAT2, LINC00472, MTO1, DOP1A, PGM3, RWDD2A, CEP162, SLC35A1, RNGTT, ENSG00000289931, LYRM2, PRDM1, TSPYL1, FAM184A, MAN1A1, AL078600.1, SERINC1, ENSG00000279114, SMPDL3A,
NCOA7, RNF146, MYB, MAP7, MAP7-AS1, MAP3K5, LOC124900217, ABRACL, SF3B5, STX11, FBXO30, EPM2A-DT, STXBP5-AS1, PCMT1, ULBP1, RAET1K, SYNJ2, TMEM181, DYNLT1, PDCD2, GET4, AC073957.1, GPR146, SDK1, AP5Z1,
RNF216P1, FBXL18, MIOS, ENSG00000272894, ETV1, TOMM7, ENSG00000286703, ENSG00000289109, LINC02981, HOXA1, HOTAIRM1, ENSG00000276528, LSM5, RALA, AC004837.4, YKT6, SUMF2, ENSG00000289015, ENSG00000291153, PMS2P4, NSUN5, EIF4H, HSPB1, CROT, TP53TG1,
ENSG00000273623, ENSG00000276185, AC002456.1, TMBIM7P, FAM133B, CDK6, SLC25A13, SEM1, BAIAP2L1, PTCD1, CPSF4, ZSCAN21, ZNF3, TAF6, CNPY4, MBLAC1, STAG3, GPC2, SLC12A9, SLC12A9-AS1, FIS1, IFT22, ALKBH4, LRWD1, MIR5090,
NAPEPLD, ENSG00000228393, PUS7, PRKAR2B, GCC1, TNPO3, TPI1P2, NRF1, AC078846.1, KLHDC10, WDR91, PARP12, KDM7A, KDM7A-DT, ZNF786, AGAP3, CHPF2, NUB1, KMT2C, RNF32, MSRA, ENSG00000260093, AC034111.2, VPS37A, CNOT7,
MTUS1, MTUS1-DT, ENSG00000245281, REEP4, POLR3D, MIR320A, TNFRSF10A, TNFRSF10A-DT, ENTPD4, DOCK5, ENSG00000287185, KIF13B, DUSP4, ENSG00000285601, POFUT3, ZNF703, PLPBP, EIF4EBP1, DDHD2, AC084024.4, RNF170, MIR4469, HGSNAT, SNAI2, ENSG00000288761,
NSMAF, RAB2A, ENSG00000251396, CHD7, TRAM1, LACTB2-AS1, PAG1, CA13, ENSG00000258256, VIRMA, VIRMA-DT, MTDH, AP002982.2, UBR5, FZD6, LOC105369147, SYBU, ENSG00000248050, EXT1, ZHX1, NDUFB9, TATDN1, PTK2, MAFA, ZC3H3,
RN7SKP175, AC067930.8, PYCR3, SCRIB, NRBP2, HSF1, BOP1, DGAT1, SLC52A2, FBXL6, CPSF1, AC233992.3, RPL8, MIR6850, CDC37L1, CDC37L1-DT, BRD10, MIR4665, ZDHHC21, TTC39B, AL449423.1, TUSC1, DCAF12, UBAP1, RPP25L,
LOC101926948, DCAF10, ENSG00000180071, ENSG00000204860, ABHD17B, TLE1, TLE1-DT, QNG1, NTRK2, NAA35, AUH, IPPK, CORO2A, ERP44, INVS, NIPSNAP3A, CT70, CTNNAL1, DNAJC25, DNAJC25-GNG10, LRRC37A5P, UGCG, SLC31A2, TRIM32, ASTN2,
STRBP, DENND1A, LHX2, NR6A1, ZBTB43, SLC2A8, ZNF79, LRSAM1, RPL12, STXBP1, DPM2, TRUB2, COQ4, PTPA, TOR1A, GPR107, ENSG00000289226, PRRC2B, MED27, GTF3C4, DDX31, GFI1B, GTF3C5, LOC105376306, SURF4,
STKLD1, CAMSAP1, ENSG00000238058, LINC02846, NOTCH1, NALT1, MIR4674, SNHG7, TMEM141, ENSG00000272896, ENSG00000288873, EDF1, DPP7, PPP2R3B, AL732314.6, AKAP17A, HCCS, HCCS-DT, ZRSR2, CTPS2, SCML1, SCML2, TAB3, CASK, ELK1,
WAS, PIM2, SYP, PPP1R3F, USP27X-DT, USP27X, ENSG00000288739, UBQLN2, MTMR8, ZC4H2, ZMYM3, TAF1, RLIM, ABCB7, COX7B, CHM, CSTF2, GLA, HNRNPH2, MORF4L2, ENSG00000231154, AMOT, PGRMC1, UBE2A, ZBTB33,
MCTS1, ENOX2, ZNF75D, ZNF449, HTATSF1, ENSG00000291054, ENSG00000260081, CCNQ, KLHL17, ISG15, MRPL20, SLC35E2B, ARHGEF16, TARDBP, KIAA2013, MIIP, TMEM51, TMEM51-AS1, RNU1-2, SDHB, CDC42, ENSG00000285752, RCAN3, MTFR1L, AL020996.1,
GPN2, XKR8, AL512288.1, SESN2, PTPRU, MARCKSL1, AL109945.1, BSDC1, ZSCAN20, SFPQ, C1orf216, ENSG00000230955, RLF, ENSG00000287587, CCDC30, CDC20, CDC20-DT, IPO13, ENSG00000288573, MMACHC, CCDC163, MKNK1, EFCAB14, RAB3B, ZFYVE9,
ZYG11A, USP24, HOOK1, NFIA, TM2D1, ATG4C, LINC00466, DNAI4, ENSG00000289394, LRRIQ3, FPGT, FPGT-TNNI3K, USP33, MIGA1, RNA5SP21, PRKACB, ENSG00000271576, SELENOF, ENSG00000225446, LINC02609, HFM1, DIPK1A, ENSG00000289544, ARHGAP29-AS1, RTCA,
ENSG00000224616, STXBP3, PSRC1, CYB561D1, AMIGO1, RAP1A, ENSG00000290121, PIAS3, RNVU1-6, ENSG00000233396, AC239799.2, NBPF12, RNVU1-22, PDE4DIP, LOC124904411, PRPF3, PSMD4, SNX27, MRPL9, OAZ3, TRIM46, KRTCAP2, AL353807.2, ENSG00000203761, GON4L
